Organism: Danio rerio
Source: Gene Ontology annotations
Aspect: biological process
Evidence codes: IBA biological aspect of ancestor

Genes annotated directly (1):
- ifnphi3 (interferon phi 3): involved in, IBA

GO term: natural killer cell activation involved in immune response
The change in morphology and behavior of a natural killer cell resulting from exposure a cytokine, chemokine, cellular ligand, or soluble factor, leading to the initiation or perpetuation of an immune response.
Identifier: GO:0002323
Parent terms: is a lymphocyte activation involved in immune response; is a natural killer cell activation; part of innate immune response
